morphogenesis of an epithelial fold
Homo sapiens, miEAA, miRPathDB GO Biological process mature

microRNAs (9):
- hsa-miR-875-5p
- hsa-miR-491-5p
- hsa-miR-21-5p
- hsa-miR-516a-3p
- hsa-miR-219a-5p
- hsa-miR-200a-3p
- hsa-miR-199a-5p
- hsa-miR-6740-5p
- hsa-miR-488-5p
